P2RY11
Homo sapiens, miEAA, NPInter mature

microRNAs (34):
- hsa-miR-192-3p
- hsa-miR-378d
- hsa-miR-1247-5p
- hsa-miR-518f-3p
- hsa-miR-378c
- hsa-miR-329-3p
- hsa-miR-1204
- hsa-miR-646
- hsa-miR-22-3p
- hsa-miR-378f
- hsa-miR-378h
- hsa-miR-370-3p
- hsa-miR-378a-5p
- hsa-miR-532-3p
- hsa-miR-1915-3p
- hsa-miR-215-5p
- hsa-miR-184
- hsa-miR-18a-3p
- hsa-miR-4252
- hsa-miR-378i
- hsa-miR-518b
- hsa-miR-212-5p
- hsa-miR-4298
- hsa-miR-6893-3p
- hsa-miR-518a-3p
- hsa-miR-518c-3p
- hsa-miR-154-3p
- hsa-miR-146b-3p
- hsa-miR-331-3p
- hsa-miR-378b
- hsa-miR-518d-3p
- hsa-miR-93-3p
- hsa-miR-422a
- hsa-miR-378e
